urotensin II receptor activity
Mus musculus, Gene Ontology annotations

Combining with urotensin II to initiate a change in cell activity.

Identifier: GO:0001604
Parent terms: is a G protein-coupled peptide receptor activity
Aspect: molecular function
Evidence codes: IBA biological aspect of ancestor; IEA electronic annotation; ISO sequence orthology

Genes annotated directly (2):
- Gpr84 (G protein-coupled receptor 84): enables, IBA
- Uts2r (urotensin 2 receptor): enables, IEA; IBA; ISO
